Organism: Mus musculus
Source: Rat Genome Database disease ontology annotations
Evidence codes: IMP mutant phenotype; ISO sequence orthology

Genes annotated directly (13):
- Bdnf (brain derived neurotrophic factor): ISO PMID:12836135; ISO PMID:31693870 | treatment, ISO PMID:31927718
- Cckbr (cholecystokinin B receptor): ISO from CTD PMID:8878350
- Comt (catechol-O-methyltransferase): ISO PMID:11840516
- Creb1 (cAMP responsive element binding protein 1): ISO PMID:31693870
- Gdnf (glial cell line derived neurotrophic factor): treatment, ISO PMID:31927718
- Hoxb8 (homeobox B8): ISO from CTD PMID:11779477
- Hras (Hras proto-oncogene, GTPase): ISO PMID:8832771
- Htr1d (5-hydroxytryptamine (serotonin) receptor 1D): ISO from CTD PMID:10621951
- Htr2a (5-hydroxytryptamine (serotonin) receptor 2A): ISO from CTD PMID:19644229 | susceptibility, ISO from OMIM
- Htr7 (5-hydroxytryptamine (serotonin) receptor 7): IMP PMID:17267119
- Mecp2 (methyl CpG binding protein 2): ISO from ClinVar PMID:11007980
- Slc6a4 (solute carrier family 6 (neurotransmitter transporter, serotonin), member 4): ISO from OMIM; ISO PMID:14593431; ISO from ClinVar PMID:15995945; 1 more
- Slitrk5 (SLIT and NTRK-like family, member 5): ISO from CTD PMID:20418887

Disease: obsessive-compulsive disorder
An anxiety disorder that involves unwanted and repeated thoughts, feelings, ideas, sensations (obsessions), or behaviors that make them feel driven to do something (compulsions).
Identifier: DOID:10933
Synonyms: anancastic neurosis; anankastic personality; obsessive-compulsive disorders; obsessive-compulsive neuroses; obsessive-compulsive neurosis; OCD
Parent terms: is a anxiety disorder
